microRNA set: GO0016175 superoxide generating nadph oxidase activity
Species: Homo sapiens
Database: miEAA, miRWalk GO mature

microRNAs (5):
- hsa-miR-148b-3p
- hsa-miR-15b-5p
- hsa-miR-26b-5p
- hsa-miR-320a-3p
- hsa-miR-423-5p
